# Chromatin Remodeling (GO:0006338)

Organism: Homo sapiens
Source: Enrichr library GO Biological Process 2026
Set type: genes annotated to a Gene Ontology biological process
Resource: http://www.geneontology.org/

Genes (290):
ACTB ACTL6A ACTL6B ACTR5 ACTR6 ACTR8 APLF ARID1A ARID1B ARID2 ASF1A ASF1B ATRX BABAM1 BARD1 BAZ1A BAZ1B BAZ2A BAZ2B BCL7A BCL7B BCL7C BCOR BICRA BICRAL
BMI1 BPTF BRCA1 BRCC3 BRD1 BRD2 BRD3 BRD4 BRD7 BRD9 BRDT BRPF1 BRPF3 C6orf89 CARM1 CBX3 CDK9 CECR2 CFDP1 CGGBP1 CHD1 CHD1L CHD2 CHD3 CHD4
CHD5 CHD6 CHD7 CHD8 CHEK1 CHRAC1 CHTOP COPRS CTCF CTPS1 CUL4A CUL4B DAXX DCAF13 DCAF16 DCAF8 DDB1 DDX21 DDX23 DEK DMAP1 DPF1 DPF2 DPF3 DTX3L
EHMT1 EHMT2 EP300 ERCC6 ESR1 EZH1 EZHIP FAM170A FBXL19 FOXA1 FOXP3 GATAD1 GATAD2A GATAD2B GLMN GLYR1 GPX1 H1-8 H3C1 HCFC1 HCFC2 HDAC1 HDAC11 HDAC2 HDAC3
HDAC4 HDAC5 HDAC7 HDAC9 HDGF HDGFL1 HDGFL2 HIPK2 HIRA HMGB1 HMGB2 HMGB4 HNRNPC HPF1 INO80 INO80B INO80C INO80D INO80E IWS1 JADE1 JADE2 JADE3 JARID2 JMJD6
KAT2A KAT2B KAT5 KDM1A KDM2A KDM2B KDM4A KDM4B KDM4C KDM4D KDM4E KDM4F KDM5A KDM5B KDM5C KDM5D KDM6A KDM6B KDM7A KMT2E LIN54 MACROH2A1 MBD2 MBD3 MCM3AP
MCRS1 METTL23 MIER1 MLLT10 MLLT6 MORC2 MRE11 MSL1 MSL2 MTA1 MTA2 MTA3 MTF2 MYBBP1A MYC MYO1C MYSM1 NAP1L2 NBN NFAT5 NFRKB NIPBL NPM1 NPM2 NPM3
NR5A2 NUDT5 PADI2 PADI4 PAK1 PARP2 PAXIP1 PBRM1 PCGF1 PCGF2 PCGF6 PCNA PER1 PER2 PHB1 PHC1 PHF1 PHF10 PHF2 PHF8 PIH1D1 PML POLE3 PRIMPOL PRMT1
PRMT2 PRMT3 PRMT5 PRMT6 PRMT7 PRMT8 PRMT9 PSIP1 PWWP2A PWWP2B RAD50 RAD54L2 RB1 RBBP4 RBBP7 RBX1 REST RING1 RNF168 RNF2 RNF8 RSF1 RUVBL1 RUVBL2 RYBP
SART3 SATB1 SATB2 SETD2 SETD4 SF3B1 SFPQ SIRT1 SIRT2 SIRT6 SIRT7 SKP1 SLFN11 SMARCA1 SMARCA2 SMARCA4 SMARCA5 SMARCAD1 SMARCB1 SMARCC1 SMARCC2 SMARCD1 SMARCD2 SMARCD3 SMARCE1
SOX9 SRCAP SRPK2 SS18 SSRP1 SUDS3 SUPT16H SUPT6H SUV39H2 TADA2A TADA2B TAF6L TDG TET1 TFPT TNP1 TOP1 TRIP12 TRRAP UBE2A UBR5 UCHL5 UHRF1 UIMC1 USP15
USP3 USP51 VPS72 VRK1 WAC YEATS2 YEATS4 YY1 ZBTB1 ZBTB7A ZCWPW1 ZNF274 ZNF335 ZNF827 ZNHIT1
